# GNF-PF-1307

Organism: Homo sapiens
Source: DGIdb

Targets (4):
- ATAD5 (ATPase family AAA domain containing 5): DTC
- EHMT2 (euchromatic histone lysine methyltransferase 2): DTC
- FASN (fatty acid synthase): DTC
- GMNN (geminin DNA replication inhibitor): DTC
